GO term: regulation of chloride transport
Species: Mus musculus
Database: Gene Ontology annotations
Description: Any process that modulates the frequency, rate or extent of chloride transport.
Identifier: GO:2001225
Parent terms: is a regulation of monoatomic anion transport
Regulates: regulates chloride transport
Child terms with annotated genes: negative regulation of chloride transport (1)
Aspect: biological process
Evidence codes: IEA electronic annotation; IMP mutant phenotype; ISO sequence orthology; ISS sequence or structural similarity

Genes annotated directly (5):
- Abcb1a (ATP-binding cassette, sub-family B member 1A): involved in, ISO
- Abcb1b (ATP-binding cassette, sub-family B member 1B): involved in, ISO
- Atp8b1 (ATPase, class I, type 8B, member 1): involved in, ISS; IEA; ISO
- Ca2 (carbonic anhydrase 2): acts upstream of or within, IMP (occurs in neuron) PMID:23881097
- Ca7 (carbonic anhydrase 7): acts upstream of or within, IMP (occurs in neuron) PMID:23881097

Further genes annotated to more specific terms (1):
Prkg2
